Organism: Homo sapiens
Source: DisGeNET, all sources
Class: Congenital Abnormality

Score 0.3 or more (28):
- NAT2 (N-acetyltransferase 2)
- BHMT (betaine--homocysteine S-methyltransferase)
- CSF2 (colony stimulating factor 2)
- CYP1A2 (cytochrome P450 family 1 subfamily A member 2)
- FOLR1 (folate receptor alpha)
- FOLR2 (folate receptor beta)
- GLI3 (GLI family zinc finger 3)
- IFNG (interferon gamma)
- INS (insulin)
- MTHFD1 (methylenetetrahydrofolate dehydrogenase, cyclohydrolase and formyltetrahydrofolate synthetase 1)
- MTHFR (methylenetetrahydrofolate reductase)
- NPY1R (neuropeptide Y receptor Y1)
- PAX3 (paired box 3)
- PRSS8 (serine protease 8)
- PYY (peptide YY)
- RRM1 (ribonucleotide reductase catalytic subunit M1)
- CCL2 (C-C motif chemokine ligand 2)
- SKI (SKI proto-oncogene)
- TBXT (T-box transcription factor T)
- ZIC2 (Zic family zinc finger 2)
- SPINT2 (serine peptidase inhibitor, Kunitz type 2)
- CECR2 (CECR2 histone acetyl-lysine reader)
- GHRL (ghrelin and obestatin prepropeptide)
- VANGL2 (VANGL planar cell polarity protein 2)
- GRHL3 (grainyhead like transcription factor 3)
- FUZ (fuzzy planar cell polarity protein)
- VANGL1 (VANGL planar cell polarity protein 1)
- ZIC5 (Zic family zinc finger 5)

Disease: Iniencephaly
UMLS: C0152234
